NONMMUG043967
Mus musculus, miEAA, NPInter mature

microRNAs (33):
- mmu-miR-1192
- mmu-miR-139-5p
- mmu-miR-141-3p
- mmu-miR-146b-5p
- mmu-miR-182-5p
- mmu-miR-186-5p
- mmu-miR-1928
- mmu-miR-200a-3p
- mmu-miR-200c-3p
- mmu-miR-217-5p
- mmu-miR-28a-5p
- mmu-miR-329-3p
- mmu-miR-362-5p
- mmu-miR-378a-3p
- mmu-miR-382-5p
- mmu-miR-425-5p
- mmu-miR-429-3p
- mmu-miR-486a-5p
- mmu-miR-489-3p
- mmu-miR-490-3p
- mmu-miR-495-3p
- mmu-miR-532-5p
- mmu-miR-6339
- mmu-miR-6370
- mmu-miR-6386
- mmu-miR-665-3p
- mmu-miR-6901-5p
- mmu-miR-7220-3p
- mmu-miR-7a-5p
- mmu-miR-7b-5p
- mmu-miR-802-5p
- mmu-miR-92b-3p
- mmu-miR-96-5p
